GO term: lipoprotein metabolic process
Species: Mus musculus
Database: Gene Ontology annotations
Description: The chemical reactions and pathways involving any conjugated, water-soluble protein in which the covalently attached nonprotein group consists of a lipid or lipids.
Identifier: GO:0042157
Synonyms: lipoprotein metabolism
Parent terms: is a protein metabolic process
Child terms with annotated genes: lipoprotein biosynthetic process (49); lipoprotein catabolic process (15); lipoprotein modification (1)
Aspect: biological process
Evidence codes: IBA biological aspect of ancestor; IDA direct assay; IEA electronic annotation; IGI genetic interaction; IMP mutant phenotype; ISO sequence orthology

Genes annotated directly (17):
- Apoa2 (apolipoprotein A-II): acts upstream of or within, IDA PMID:7837794; IDA (occurs in plasma) PMID:9150245 | involved in, IEA
- Ldlr (low density lipoprotein receptor): acts upstream of or within, IGI with Apob (occurs in plasma) PMID:11120757; IGI with Apob (occurs in plasma) PMID:13130124
- Ppara (peroxisome proliferator activated receptor alpha): involved in, ISO; IEA
- Mttp (microsomal triglyceride transfer protein): acts upstream of or within, IMP (occurs in plasma) PMID:10713055 | involved in, IBA; ISO; IEA
- Abca1 (ATP-binding cassette, sub-family A member 1): acts upstream of or within, IMP PMID:15269218
- Lcat (lecithin cholesterol acyltransferase): involved in, ISO; IEA
- Apoe (apolipoprotein E): acts upstream of or within, IGI with Apob (occurs in plasma) PMID:11120757; IGI with Apob (occurs in plasma) PMID:13130124; IMP (occurs in plasma) PMID:9788969 | involved in, IEA; ISO
- Olr1 (oxidized low density lipoprotein (lectin-like) receptor 1): involved in, IBA; ISO
- Etnppl (ethanolamine phosphate phospholyase): acts upstream of or within, IMP PMID:39312446
- Npc1l1 (NPC1 like intracellular cholesterol transporter 1): involved in, ISO
- Scp2 (sterol carrier protein 2, liver): acts upstream of or within, IGI with Fabp1 (occurs in serum) PMID:29307784
- Pcsk9 (proprotein convertase subtilisin/kexin type 9): acts upstream of or within, IDA PMID:17242417
- Fabp1 (fatty acid binding protein 1, liver): acts upstream of or within, IGI with Scp2 (occurs in serum) PMID:29307784; IMP (occurs in serum) PMID:30910689
- Gpr146 (G protein-coupled receptor 146): acts upstream of or within, IMP PMID:31778654
- Apobec1 (apolipoprotein B mRNA editing enzyme, catalytic polypeptide 1): acts upstream of or within, IMP PMID:8692961
- Apom (apolipoprotein M): acts upstream of or within, IMP PMID:15793583
- Apob (apolipoprotein B): acts upstream of or within, IMP PMID:10705993; IMP (occurs in plasma) PMID:10713055; IGI with Apoe (occurs in plasma) PMID:11120757; IGI with Ldlr (occurs in plasma) PMID:11120757; 4 more

Genes annotated directly: involved in, IEA (18):
- Apoa1 (apolipoprotein A-I)
- Apoa4 (apolipoprotein A-IV)
- Apoa5 (apolipoprotein A-V)
- Apoc1 (apolipoprotein C-I)
- Apoc3 (apolipoprotein C-III)
- Apol10a (apolipoprotein L 10A)
- Apol10b (apolipoprotein L 10B)
- Apol11a (apolipoprotein L 11a)
- Apol11b (apolipoprotein L 11b)
- Apol6 (apolipoprotein L 6)
- Apol7a (apolipoprotein L 7a)
- Apol7b (apolipoprotein L 7b)
- Apol7c (apolipoprotein L 7c)
- Apol7e (apolipoprotein L 7e)
- Apol8 (apolipoprotein L 8)
- Apol9a (apolipoprotein L 9a)
- Apol9b (apolipoprotein L 9b)
- Apold1 (apolipoprotein L domain containing 1)

Further genes annotated to more specific terms (55):
- Zdhhc21 (zinc finger, DHHC domain containing 21)
- Mboat4 (membrane bound O-acyltransferase domain containing 4)
- Irgm2 (immunity-related GTPase family M member 2)
- Igtp (interferon gamma induced GTPase)
- Alox12b (arachidonate 12-lipoxygenase, 12R type)
- Zdhhc16 (zinc finger, DHHC domain containing 16)
- Ppm1a (protein phosphatase 1A, magnesium dependent, alpha isoform)
- Porcn (porcupine O-acyltransferase)
- Atm (ataxia telangiectasia mutated)
- Irgm1 (immunity-related GTPase family M member 1)
- Zdhhc5 (zinc finger, DHHC domain containing 5)
- Atg5 (autophagy related 5)
- Abhd17c (abhydrolase domain containing 17C)
- Zdhhc12 (zinc finger, DHHC domain containing 12)
- Ppt1 (palmitoyl-protein thioesterase 1)
- Map6d1 (MAP6 domain containing 1)
- Wipi2 (WD repeat domain, phosphoinositide interacting 2)
- Zdhhc1 (zinc finger, DHHC domain containing 1)
- Lypla1 (lysophospholipase 1)
- Zdhhc15 (zinc finger, DHHC domain containing 15)
- Zdhhc7 (zinc finger, DHHC domain containing 7)
- Abhd10 (abhydrolase domain containing 10)
- Zdhhc19 (zinc finger, DHHC domain containing 19)
- Col6a1 (collagen, type VI, alpha 1)
- Ppm1b (protein phosphatase 1B, magnesium dependent, beta isoform)
- Samd1 (sterile alpha motif domain containing 1)
- Clip3 (CAP-GLY domain containing linker protein 3)
- Zdhhc14 (zinc finger, DHHC domain containing 14)
- Nmt1 (N-myristoyltransferase 1)
- Abhd17a (abhydrolase domain containing 17A)
- Glul (glutamate-ammonia ligase)
- Ugcg (UDP-glucose ceramide glucosyltransferase)
- Zdhhc22 (zinc finger, DHHC-type containing 22)
- Notum (notum palmitoleoyl-protein carboxylesterase)
- Apoc2 (apolipoprotein C2)
- Zdhhc20 (zinc finger, DHHC domain containing 20)
- Zdhhc3 (zinc finger, DHHC domain containing 3)
- Lipa (lipase A, lysosomal acid type)
- Zdhhc17 (zinc finger, DHHC domain containing 17)
- Zdhhc2 (zinc finger, DHHC domain containing 2)
- Zdhhc9 (zinc finger, DHHC domain containing 9)
- Zdhhc23 (zinc finger, DHHC domain containing 23)
- Zdhhc11 (zinc finger, DHHC domain containing 11)
- Atg10 (autophagy related 10)
- Atg7 (autophagy related 7)
- Ctsd (cathepsin D)
- Hhat (hedgehog acyltransferase)
- Zdhhc18 (zinc finger, DHHC domain containing 18)
- Atg16l1 (autophagy related 16 like 1)
- Nmt2 (N-myristoyltransferase 2)
- Selenok (selenoprotein K)
- Zdhhc6 (zinc finger, DHHC domain containing 6)
- Abhd17b (abhydrolase domain containing 17B)
- Lyplal1 (lysophospholipase-like 1)
- Zdhhc8 (zinc finger, DHHC domain containing 8)
